Disease: Motion Sickness
Species: Homo sapiens
Database: DisGeNET, all sources
UMLS: C0026603
Class: Disease or Syndrome

Score 0.1 to 0.3 (21):
- GPD2 (glycerol-3-phosphate dehydrogenase 2)
- HOXB3 (homeobox B3)
- HOXD3 (homeobox D3)
- MAP2K5 (mitogen-activated protein kinase kinase 5)
- ST18 (ST18 C2H2C-type zinc finger transcription factor)
- CELF2 (CUGBP Elav-like family member 2)
- POU6F2 (POU class 6 homeobox 2)
- NLGN1 (neuroligin 1)
- AUTS2 (activator of transcription and developmental regulator AUTS2)
- PDZRN4 (PDZ domain containing ring finger 4)
- LRP1B (LDL receptor related protein 1B)
- PRDM16 (PR/SET domain 16)
- CPNE4 (copine 4)
- LINC00924 (long independently transcribed non-coding RNA 924)
- SDK1 (sidekick cell adhesion molecule 1)
- HOXB-AS3 (HOXB cluster antisense RNA 3)
- LINC02607 (long independently transcribed non-coding RNA 2607)
- LINC01241 (long independently transcribed non-coding RNA 1241)
- LINC01243 (long independently transcribed non-coding RNA 1243)
- LINC01440 (long independently transcribed non-coding RNA 1440)
- LINC02641 (long independently transcribed non-coding RNA 2641)

Score below 0.1, mostly text-mined (11):
- CNR1 (cannabinoid receptor 1)
- CNR2 (cannabinoid receptor 2)
- CREB1 (cAMP responsive element binding protein 1)
- GHSR (growth hormone secretagogue receptor)
- HNMT (histamine N-methyltransferase)
- HRH1 (histamine receptor H1)
- MAPK3 (mitogen-activated protein kinase 3)
- SMS (spermine synthase)
- TRPV1 (transient receptor potential cation channel subfamily V member 1)
- COPE (coat protein complex I subunit epsilon)
- EFHD2 (EF-hand domain family member D2)
